microRNA set: YIPF5
Species: Homo sapiens
Database: miEAA, miRTarBase mature

microRNAs (24):
- hsa-miR-4638-5p
- hsa-miR-4284
- hsa-miR-5698
- hsa-miR-2276-3p
- hsa-miR-3689d
- hsa-miR-1307-3p
- hsa-miR-6850-3p
- hsa-miR-4695-3p
- hsa-miR-149-5p
- hsa-miR-4485-5p
- hsa-miR-6499-3p
- hsa-miR-610
- hsa-miR-1304-3p
- hsa-miR-3650
- hsa-miR-7151-3p
- hsa-miR-423-3p
- hsa-miR-128-3p
- hsa-miR-193b-3p
- hsa-miR-6890-3p
- hsa-miR-92a-3p
- hsa-miR-26b-5p
- hsa-miR-143-5p
- hsa-miR-4438
- hsa-miR-6741-3p
